Organism: Mus musculus
Source: CellMarker 2.0
Tissue: Skeletal muscle
Condition: normal

Marker genes (1):
- Cd14 (CD14 antigen): experiment (PMID 33244879)

Cell type: Muscle satellite cell, Skeletal muscle
Cell Ontology: CL:0000514
Papers: Single-cell RNA sequencing and lipidomics reveal cell and lipid dynamics of fat infiltration in skeletal muscle. Journal of cachexia, sarcopenia and muscle 2020 (PMID 33244879)
